Organism: Homo sapiens
Source: miEAA, miRBase Seed family mature

microRNAs (1):
- hsa-miR-101-5p

microRNA set: AGUUAUC
